Relations of Homo sapiens PCDHAC1 in curated interaction databases, through Pathway Commons

PCDHAC1 interacts with ABCB9 (IntAct/BioGRID) [PMID 28514442, 33961781]; ACVR2A (IntAct/BioGRID) [PMID 28514442]; ATF6 (IntAct/BioGRID) [PMID 28514442, 33961781]; BSCL2 (BioGRID) [PMID 33961781]; C1orf43 (IntAct/BioGRID) [PMID 28514442, 33961781]; C2CD2L (IntAct/BioGRID) [PMID 28514442, 33961781]; CISD2 (IntAct/BioGRID) [PMID 28514442, 33961781]; DDR1 (BioGRID) [PMID 33961781]; DNAJC18 (IntAct/BioGRID) [PMID 28514442, 33961781]; FZR1 (BioGRID) [PMID 33306668]; PCDHA10 (IntAct/BioGRID) [PMID 28514442, 33961781]; PCDHGA10 (BioGRID) [PMID 33961781]; PDZD8 (BioGRID) [PMID 33961781]; PTPRF (BioGRID) [PMID 33961781]; RPL23 (IntAct/BioGRID) [PMID 28514442, 33961781]; TNFRSF10B (BioGRID) [PMID 33961781]; TYW1 (IntAct/BioGRID) [PMID 28514442].